Organism: Mus musculus
Source: Mouse Genome Informatics, Mammalian Phenotype annotations of single-gene genotypes

Genes whose perturbation gives this phenotype (2):
- Ednrb (endothelin receptor type B): Ednrb<s-l>/Ednrb<s-l> PMID:8041763
- Grm1 (glutamate receptor, metabotropic 1): Grm1<Tg(p18A4.B)1352Szc>/0 PMID:8618055

Phenotype: abnormal melanocyte proliferation
anomaly in the ability of a melanocyte cell population to undergo expansion by cell division
Identifier: MP:0010741
Parent terms: is a abnormal cell proliferation; is a pigmentation phenotype
